# mitotic spindle organization

Organism: Candida parapsilosis CDC317
Source: Gene Ontology annotations
Aspect: biological process
Evidence codes: IEA electronic annotation

A process that is carried out at the cellular level which results in the assembly, arrangement of constituent parts, or disassembly of the microtubule spindle during a mitotic cell cycle.

Genes annotated directly (1):
- TUB1 (alpha-tubulin): acts upstream of or within, IEA

Further genes annotated to more specific terms (7):
- CMD1 (calmodulin)
- TUB4 (gamma-tubulin)
- CPAR2_805780 (uncharacterized protein)
- NUF2 (kinetochore-associated Ndc80 complex subunit)
- CPAR2_201100 (uncharacterized protein)
- AFL1 (inositol polyphosphate kinase)
- CPAR2_204760 (uncharacterized protein)

Identifier: GO:0007052
Synonyms: mitotic spindle organisation; spindle organization and biogenesis during mitosis
Parent terms: is a spindle organization; is a microtubule cytoskeleton organization involved in mitosis
Child terms with annotated genes: mitotic spindle elongation (3); mitotic spindle formation (spindle phase one) (1); mitotic spindle assembly (7)
